Organism: Mus musculus
Source: Enrichr library Allen Brain Atlas 10x scRNA 2021
Set type: marker genes of a cell type
Resource: https://portal.brain-map.org/

Up-regulated or higher (157):
4930555F03Rik, Adamts3, Agps, Ahsa2, Ak6, Aldh5a1, Ankrd26, Ankrd50, Apoo, Arhgef6, Arl5a, Atp5f1c, Auh, Azi2, Bcat1, Bcl9, C130073E24Rik, Cbfa2t2, Cbx4, Chac2, Cnpy3, Col25a1, Cpeb2, Cygb, Dalrd3,
Ddit3, Dlx5, Dnajc18, Dock7, Dync2i2, Eif2s3x, Eif4ebp2, Ell2, Erbin, Ero1b, Esd, Faap20, Fam114a2, Fam120b, Fam124a, Fam193b, Fgf9, Fmn1, Fryl, Fut8, G3bp1, Gfpt1, Glul, Gm2516, GM45323,
Gm45341, Grk3, Hapstr1, Hdac8, Hmbox1, Homer2, Igsf11, Ints9, Itsn1, Kat14, Kcns2, Kdg4, Klhl8, Krtcap2, Lrrc4, Lsm7, Maoa, Map3k4, Med21, Memo1, Mettl23, Mfap1b, Mpg, Mrpl23, Mrpl24,
Mrpl45, Mtss2, Mynn, Myo16, Ncoa3, Ndufa11, Ndufa12, Nr2c2, Pacrg, Pag1, Pcbd2, Pip4p2, Ppp1r16b, Ppp6r2, Ppp6r3, Prr13, Psmd11, Ptpn23, Rab39a, Ranbp1, Rap2c, Rgs8, Rpl7a-ps5, Rps15a, Rufy1,
Scfd1, Scrt1, Sdhaf3, Sec24a, Senp7, Setd1b, Sfxn1, Shfl, Shroom2, Shtn1, Silc1, Slc38a2, Slitrk1, Slitrk4, Snrnp48, Snrpa, Socs5, Sox11, Srgap1, Srsf2, Srxn1, Taf15, Tbcb, Tbl1x, Tcp11l1,
Tcte2, Tent2, Tia1, Tmem126a, Tmem201, Tnks, Tsc22d3, Tsen34, Tspan12, Ttc28, Ttc9, Tubgcp5, Txndc11, Ubap2, Ube2q2, Ubfd1, Ubr5, Uri1, Vamp7, Vezf1, Vldlr, Zbtb11, Zfand1, Zfp2, Zfp266,
Zfp322a, Zfp467, Zfp704, Zfp788, Zfp961, Znrd2, Zxdc

Down-regulated or lower (32):
- Arpc5l (actin related protein 2/3 complex, subunit 5-like)
- Hivep2 (human immunodeficiency virus type I enhancer binding protein 2)
- Klf9 (Kruppel-like transcription factor 9)
- Unc80 (unc-80, NALCN activator)
- Il1rapl1 (interleukin 1 receptor accessory protein-like 1)
- Ppp2r2b (protein phosphatase 2, regulatory subunit B, beta)
- Smim48 (small integral membrane protein 48)
- Edil3 (EGF-like repeats and discoidin I-like domains 3)
- Nrsn1 (neurensin 1)
- Prkcg (protein kinase C, gamma)
- Ensa (endosulfine alpha)
- Rasgef1a (RasGEF domain family, member 1A)
- Ptk2b (PTK2 protein tyrosine kinase 2 beta)
- Spock1 (sparc/osteonectin, cwcv and kazal-like domains proteoglycan 1)
- Cap2 (cyclase associated actin cytoskeleton regulatory protein 2)
- Pde1a (phosphodiesterase 1A, calmodulin-dependent)
- Syt4 (synaptotagmin IV)
- Sox5 (SRY (sex determining region Y)-box 5)
- Rasgrf1 (RAS protein-specific guanine nucleotide-releasing factor 1)
- Grm7 (glutamate receptor, metabotropic 7)
- Kcnip4 (Kv channel interacting protein 4)
- Sybu (syntabulin (syntaxin-interacting))
- Adcy2 (adenylate cyclase 2)
- Ina (internexin neuronal intermediate filament protein, alpha)
- Grm8 (glutamate receptor, metabotropic 8)
- Hecw1 (HECT, C2 and WW domain containing E3 ubiquitin protein ligase 1)
- Atp2b1 (ATPase, Ca++ transporting, plasma membrane 1)
- Tspan13 (tetraspanin 13)
- Stmn4 (stathmin-like 4)
- Csmd2 (CUB and Sushi multiple domains 2)
- Gnai1 (G protein subunit alpha i1)
- Mmp16 (matrix metallopeptidase 16)

Gene set: Mouse 20 Ndnf HPF
